Organism: Xenopus laevis
Source: Gene Ontology annotations
Aspect: biological process
Evidence codes: IEA electronic annotation

Genes annotated directly: acts upstream of or within, IEA (4):
- prdm1.L (PR domain 1 L homeolog)
- prdm1.S (PR domain 1 S homeolog)
- shh.L (sonic hedgehog L homeolog)
- shh.S (sonic hedgehog S homeolog)

Further genes annotated to more specific terms (50):
ventx2.2.S, pax3.S, ctnnb1.S, pax3.L, zic2.L, ventx2.S, ventx2.L, foxi1.L, irx1.S, sall1.S, zic2.S, mnx1.L, foxd3.S, notch3.L, ascl1.L, zic1.S, meis1.S, foxh1.L, crx.S, olig2.L, atoh7.S, foxd3.L, isl2.L, wnt1.L, edil3.L,
irx1.L, sox17a.L, mnx1.S, pax7.S, foxn4.S, fzd3.L, pnhd.L, pbx1.S, wnt8a.L, snai1.S, id2.S, isl2.S, ventx2.2.L, fgf8.L, fgf13.L, batf.L, id2.L, snai2.S, isl1.S, pax7.L, snai2.L, dlx2.L, crx.L, sall3.L, sall3.S

GO term: cell fate commitment
The cellular developmental process by which a cell establishes the intrinsic character of a cell or tissue region irreversibly committing it to a particular fate.
Identifier: GO:0045165
Parent terms: is a cellular developmental process; part of cell differentiation
Child terms with annotated genes: cell fate specification (27); cell fate determination (1); T cell lineage commitment (1); glial cell fate commitment (1); neuron fate commitment (18); stem cell fate commitment (20); asymmetric neuroblast division (1); cell fate commitment involved in pattern specification (4); cell fate commitment involved in formation of primary germ layer (3)
